# Nup107 (Nucleoporin 107kD)

Organism: Drosophila melanogaster
Source: TransmiR v3, ChIP-seq

Level 1: binding at a predicted promoter (116):
dme-mir-995, dme-mir-1012, dme-mir-4967, dme-mir-2500, dme-mir-311, dme-mir-305, dme-mir-4957, dme-mir-4951, dme-mir-315, dme-mir-4918, dme-mir-193, dme-mir-966, dme-mir-2a-2, dme-mir-9380, dme-mir-4977, dme-mir-2279, dme-mir-1001, dme-mir-312, dme-mir-303, dme-mir-4913, dme-mir-4987, dme-mir-281-1, dme-mir-994, dme-mir-4980, dme-mir-3644,
dme-mir-4969, dme-mir-967, dme-mir-998, dme-mir-9377, dme-mir-4984, dme-mir-3641, dme-mir-304, dme-mir-3645, dme-mir-991, dme-mir-3643, dme-mir-9375, dme-mir-1016, dme-mir-4914, dme-mir-9b, dme-mir-79, dme-mir-11, dme-mir-92b, dme-mir-283, dme-mir-9388, dme-mir-13b-2, dme-mir-125, dme-mir-281-2, dme-mir-4960, dme-mir-1006, dme-mir-999,
dme-mir-31a, dme-mir-308, dme-mir-2b-1, dme-mir-4911, dme-mir-9382, dme-mir-92a, dme-mir-2b-2, dme-mir-10404, dme-mir-275, dme-mir-970, dme-mir-2a-1, dme-mir-375, dme-mir-2489, dme-mir-310, dme-mir-1013, dme-mir-9384, dme-mir-87, dme-mir-4953, dme-mir-4948, dme-mir-1000, dme-mir-2498, dme-mir-4956, dme-mir-4972, dme-mir-992, dme-mir-33,
dme-mir-4971, dme-mir-4968, dme-mir-276a, dme-mir-2494, dme-mir-313, dme-mir-2283, dme-let-7, dme-mir-4965, dme-mir-4974, dme-mir-9379, dme-mir-11182, dme-mir-100, dme-mir-306, dme-mir-4940, dme-mir-4949, dme-mir-9c, dme-mir-2493, dme-mir-4962, dme-mir-2495, dme-mir-9385, dme-mir-4981, dme-mir-982, dme-mir-2492, dme-mir-7, dme-mir-1003,
dme-mir-12, dme-mir-4970, dme-mir-965, dme-mir-4910, dme-mir-4983, dme-mir-2501, dme-mir-4942, dme-mir-318, dme-mir-190, dme-mir-2496, dme-mir-4964, dme-mir-3642, dme-mir-9374, dme-mir-4954, dme-mir-1015, dme-mir-2497
